Set: muscle
Species: Danio rerio
Database: FishEnrichr library Anatomy GeneRIF
Set type: genes linked to the term through PubMed papers that mention both

Genes (25):
- calr (calreticulin)
- chodl (chondrolectin)
- cxcl12a (C-X-C motif chemokine ligand 12a)
- dusp6 (dual specificity phosphatase 6)
- flt4 (fms related receptor tyrosine kinase 4)
- gpc4 (glypican 4)
- grk3 (G protein-coupled receptor kinase 3)
- grk5 (G protein-coupled receptor kinase 5)
- hdac1 (histone deacetylase 1)
- isl1a (ISL LIM homeobox 1a)
- kdm6ba (lysine demethylase 6Ba)
- kdm6bb (lysine demethylase 6B b)
- lbx2 (ladybird homeobox 2)
- mir126a (microRNA 126a)
- nkx2-5 (NK2 homeobox 5)
- nkx2.7 (NK2 transcription factor related 7)
- notch1a (notch receptor 1a)
- nr2f1a (nuclear receptor subfamily 2, group F, member 1a)
- nrg1 (neuregulin 1)
- serpine1 (serpin peptidase inhibitor, clade E (nexin, plasminogen activator inhibitor type 1), member 1)
- sulf1 (sulfatase 1)
- svep1 (sushi, von Willebrand factor type A, EGF and pentraxin domain containing 1)
- tbx5a (T-box transcription factor 5a)
- tp53 (tumor protein p53)
- wwtr1 (WW domain containing transcription regulator 1)
